RPL23A
Homo sapiens, miEAA, NPInter mature

microRNAs (7):
- hsa-miR-1197
- hsa-miR-330-3p
- hsa-miR-769-3p
- hsa-miR-193b-3p
- hsa-miR-877-3p
- hsa-miR-382-5p
- hsa-miR-1298-5p
